# Infralimbic area, layer 6b

Organism: Mus musculus
Source: Enrichr library Allen Brain Atlas
Set type: genes expressed above or below the brain average in a brain structure
Resource: http://www.brain-map.org/

Up-regulated or higher (301):
Sfxn3, Igsf21, Gpank1, Wdr1, Sephs1, Septin3, Lsp1, Galnt14, Hoxd4, Mefv, Cdipt, Sgtb, Wipi2, Or8i2, Jup, Tmed1, Agpat4, Ogfrl1, Ide, Chit1, Gtf3c1, Tspan14, Trak2, Crkl, Cdk13,
C8ORF58, Slc35b1, Chrm4, Tbr1, Ssbp3, C2ORF44, Vhl, Rpl5, Csgalnact1, Cdh11, Fxyd5, Hivep1, Cic, Rab26, Sec24d, Mbip, Uap1, Dyrk2, Col12a1, Arhgap25, Ern1, Thsd7b, Rnpep, Septin7, Cacna1d,
Psip1, Ccn3, Tmem64, Cldnd1, Myl4, Fam124a, Kctd20, Rapgef1, Gtf3c6, Fxyd7, Ocel1, Snupn, Cpe, Ppp2r1a, Nipal3, Slc15a4, Rell1, Prnp, Phka1, Tbc1d24, Cntn1, Chsy3, Fzd6, Imp4, Dnase1l3,
Fosb, Rgs20, Htatip2, Cxcl12, Rab22a, Slc17a4, Bmp3, Bub1b, Syce2, Dnttip1, Leng9, Cemip2, Tollip, Cldn12, Mmp16, Septin2, Ly6g6c, Arf3, Slc2a3, Atl1, Syt7, Dusp7, Sft2d1, Satb2, Nfatc1,
Gpr139, Kcnh7, Arhgdia, Slc1a2, Cbx5, Rbm17, Slc6a13, Gata2, Wnt16, Rgs11, Cdh18, Scg3, Col6a6, Prickle1, Fam131b, Arhgap32, Slc25a22, Hip1r, Pclo, Nmral1, Adamts18, Hspa4, Heatr1, Foxm1, Sub1,
Tmem50a, Ldhc, Adgrf1, Cep192, Psd3, Mtpn, Tulp3, Rpl7l1, Cort, Cwh43, Tgfb1i1, Cdh2, C19ORF57, Inppl1, Wasf1, Zfp488, Cxcr4, Nhlrc3, Sox8, Pnrc1, Add1, Col5a1, Mfn2, Arid3b, Rnase12,
Doc2a, Herc4, Fam163b, Mdga2, Sstr4, Prss12, S1pr3, C1galt1c1, Ap2s1, Grik3, Olfm1, Far1, Wdr12, Mcm3ap, Col6a1, Ipo5, Isg20l2, Sulf2, Mmp17, Tanc2, Raph1, Slc30a5, Aldh1b1, Fancd2, Adnp,
Ezh1, Gng12, Pef1, Jam3, Dip2b, Lin7c, P4ha1, Grm3, Slc25a34, B3galt2, Slc4a10, Ptp4a1, Rogdi, Syngr1, Tmem238, Eea1, Dyrk1a, Fbln2, Pigh, Ptgs1, Abhd2, Ncapg2, Khdrbs3, Dnmt1, Serinc2,
Ndst1, Unc13a, Nasp, Prkag2, Svop, Ccl5, Crisp1, S100a6, Exoc7, Tmem74, Top2a, Ndufc2, Ryr2, Slc25a13, Csmd1, Satb1, Ccdc12, Ntaq1, Nptx1, Pak5, Reep1, Wasf3, TAS2R10, Chrna5, Psmd2,
Snw1, Dkk3, Eapp, Pik3r1, Usp37, Gata1, Hk1, Pde7a, Ephb6, Aamp, Smap1, Fcho2, KIAA1462, Epn2, Spaca4, Arhgap21, Zdhhc9, Cplx3, Fmn2, Rasal1, Psmb6, Hs3st2, Gpr82, Bace1, Rnasel,
Tle4, Sdk2, Frmpd4, Snca, Sla, Grk3, Tsn, Sema5a, Col23a1, Wnt10a, Dkk1, Mtmr6, Csnk2a1, Rptor, Ube2k, Dnaaf10, Hspa2, Krt80, Klb, St6gal2, KIAA1217, Med11, Wwox, Pcdha12, Derl2,
Ppid, Stk11, Ndufb9, Cpxcr1, Psmd1, Nhp2, C14ORF80, Tmem63c, Synj2, Rai14, Reg4, Stxbp2, Ube2v1, Ccn2, Ppfia3, Tyro3, Srr, Rprm, Apba2, Kcnip3, Tet2, Ypel1, Cnrip1, Hnmt, Wfdc5,
Slc35f1

Down-regulated or lower (300):
Aadac Abcc1 Abcg8 Accs Adpgk Aebp1 Afp Agmat Angpt1 Angpt2 Angptl1 Ankrd2 Ankrd29 Apeh Apobr Arfip1 Arhgap30 Arhgap9 Arl11 Arrdc1 Arsk As3mt Atp13a4 Atp5mc1 Birc7
Bmp6 Btd C16ORF93 C17ORF50 C1ql2 C3ORF52 C4ORF50 C6ORF211 C8b C8ORF4 C8ORF82 Card9 Castor1 Catsperg2 Cblc Cby3 Ccdc137 CCDC169-SOHLH2 Ccdc54 Ccdc63 Cckar Ccne1 Ccno Cd19 Cd274
Cdc45 Cdh22 Cep350 Cfap70 Cfi Cgn Ciao1 Clca1 Cldn10 Clic6 Col5a3 Copb2 Cox18 Csad Csnk1g3 Csrp3 Cubn Cysltr1 Ddx60 Dhrs9 Dmc1 Dnai7 Dnajc1 Dok7 Dolk
Dpy19l4 Dse DUSP13 Eci2 Eef2kmt Eif2b2 Ephb4 Ephx1 Ercc6l Faim Fam178b Fam76b Fat1 Fbln1 Fbln7 Fktn Fmn1 Frat2 Frg1 Fshb Gabra2 Gbp4 Ggn Gins4 Gja8
Gjd3 Gldn Glp1r Gp6 Gpc6 Gpld1 Gpr171 Gpr18 Grap2 Grhpr Gstm4 Gucy2f Hapln2 Haus8 Hc Ppox Hdac8 Heatr5a Hgsnat Hlcs Hlx Icam4 Ido1 Ifng Ifnk
Il2rb Il6st Ino80d Isoc1 Itih5 Izumo3 Kank2 Kcne2 Kcnj16 Kctd19 Kera KIAA1522 KIAA2022 Klhdc8b Klrg2 Kptn Krt8 L3mbtl3 Lama1 Lamb2 Lat Lax1 Lctl Ldoc1 Lias
Lim2 LOC100130301 LOC101928761 Lpar3 Lpin3 Manba Gckr Med31 Mep1b Mepe Mgarp Mgp Mid1 Mlxipl Morn2 Mpo Mrpl35 Ncr1 Nek5 Neu2 Nfkbie Nid2 Nlrp5 Nmu Nop53
Noto Nr2e3 Nrg3 Nuak2 Nup43 Nynrin Ocm Or11h6 Or13d1 Or1n2 Or4d5 Or4m1 Or52b2 Orc3 Oxnad1 Pappa2 Pard3 Patl2 Pcgf5 Pdc Pde6a Pipox Pkd2l1 Pkp2 Pla2g4a
Pla2g7 Plac1 Plcd4 Pnpla3 Poc1b Rpa2 Ppat Ppcs Prelp Prlr Prmt7 Prr5 Prrg4 Pter Ptgis Pudp Rab17 Rab27a Rab43 Rasa4 Rasip1 Rbbp8 Rbpms2 Rcan3 Rec8
Renbp Rnase6 Rnf115 Rp1l1 Rpl12 Rspo4 Rtl4 Samd4 Satl1 Cd36 Scel Sdcbp2 Sdsl Sec16b Sgcg Shmt2 Shox2 Slamf6 Slc26a2 Slc27a2 Slc41a3 Slc45a2 Slc7a13 Slco4a1 Smpdl3b
Smtnl2 Snrnp25 Snx31 Spag6 Spef2 Spg7 Spry1 Spz1 Srgap1 Stk32a Stk33 Ston1 Suox Taf2 Tanc1 Tarm1 Tas2r142-ps5 Tbc1d8b Tbrg4 Tmbim4 Tmco4 Tmem207 Tmem219 Tmem45b Tmprss11d
Tmprss5 Tmprss6 Tnni3 Trabd Trim14 Trim31 Tstd1 Ttll3 Tyw1 Ube2f Ubqlnl Ucn3 UGT1A3 Umod Unc119 Usp18 Vdr Vwa1 Yipf6 Zbbx Zdhhc20 Zfp69 ZNF175 ZNF566 Znhit6
